oxo-acid-lyase activity
Xenopus laevis, Gene Ontology annotations

Catalysis of the cleavage of a C-C bond by other means than by hydrolysis or oxidation, of a 3-hydroxy acid.

Identifier: GO:0016833
Synonyms: oxo-acid lyase activity; oxoacid lyase activity
Parent terms: is a carbon-carbon lyase activity
Child terms with annotated genes: hydroxymethylglutaryl-CoA lyase activity (2); (R,S)-4-hydroxy-2-oxoglutarate aldolase activity (1); N-acetylneuraminate lyase activity (2); (S)-citramalyl-CoA lyase activity (1); tRNA-4-demethylwyosine synthase activity (1); (4S)-4-hydroxy-2-oxoglutarate aldolase activity (1)
Aspect: molecular function
Evidence codes: IEA electronic annotation

Genes annotated directly (2):
- hmgcll1.L (3-hydroxy-3-methylglutaryl-CoA lyase like 1 L homeolog): enables, IEA
- hmgcl.S (3-hydroxy-3-methylglutaryl-CoA lyase S homeolog): enables, IEA

Further genes annotated to more specific terms (5):
clybl.L, hoga1.L, npl.L, npl.S, tyw1.S
